Disease: congenital anomalies of the kidney and urinary tract
Species: Homo sapiens
Database: Alliance of Genome Resources disease annotations
Description: A urinary system disease characterized by structural malformations in the kidney and/or urinary tract containing vesicoureteral reflux.
Identifier: DOID:0080205
Synonyms: CAKUT; congenital anomalies of kidney and urinary tract; CONGENITAL ANOMALY OF KIDNEY AND URINARY TRACT; MCDK; multicystic kidney dysplasia; non-syndromic renal or urinary tract malformation
Parent terms: is a kidney disease; is a vesicoureteral reflux
Child terms with annotated genes: congenital anomalies of the kidney and urinary tract 3 (1); congenital anomalies of the kidney and urinary tract 1 (1); congenital anomalies of the kidney and urinary tract 2 (4); renal coloboma syndrome (1); ureteropelvic junction obstruction (4)
Evidence codes: IAGP association of genotype and phenotype; IEA electronic annotation

Associated genes (9):
- BMP4 (bone morphogenetic protein 4): implicated, IAGP PMID:24131739
- CHRNA3 (cholinergic receptor nicotinic alpha 3 subunit): implicated, IAGP
- HSPA1B (heat shock protein family A (Hsp70) member 1B): implicated, IAGP PMID:20692469
- LIFR (LIF receptor subunit alpha): implicated via orthology, IEA based on Lifr (Mmu)
- ZNG1A (Zn regulated GTPase metalloprotein activator 1A): implicated via orthology, IEA based on Zng1 (Mmu)
- ZNG1B (Zn regulated GTPase metalloprotein activator 1B): implicated via orthology, IEA based on Zng1 (Mmu)
- ZNG1C (Zn regulated GTPase metalloprotein activator 1C): implicated via orthology, IEA based on Zng1 (Mmu)
- ZNG1E (Zn regulated GTPase metalloprotein activator 1E): implicated via orthology, IEA based on Zng1 (Mmu)
- ZNG1F (Zn regulated GTPase metalloprotein activator 1F): implicated via orthology, IEA based on Zng1 (Mmu)

Further genes annotated to more specific terms (6):
PAX2, TBX18, DSTYK, MMP9, NRIP1, TIMP1
